Organism: Mus musculus
Source: miEAA, miRPathDB GO Biological process mature

microRNAs (12):
- mmu-miR-449c-5p
- mmu-miR-23a-3p
- mmu-miR-582-5p
- mmu-miR-135a-5p
- mmu-miR-449a-5p
- mmu-miR-34c-5p
- mmu-miR-135b-5p
- mmu-miR-34a-5p
- mmu-miR-532-5p
- mmu-miR-511-5p
- mmu-miR-449b
- mmu-miR-23b-3p

microRNA set: protein import
